ZKSCAN3 (zinc finger with KRAB and SCAN domains 3)
Homo sapiens, ChEA3 tissue library, circulatory

Content: genes co-expressed with the factor in samples of this tissue

Co-expressed genes (300):
ZNF345 CFAP97D1 RHD AP4S1 ZNF382 KIF6 NANOG ZNF665 CYP4F8 FAM227A CTC-281F24.3 ZNF713 TMEM213 ZNF101 ZNF660 MCF2L2 OPRD1 ZNF766 RP11-586D19.1 NPFFR1 SAG ZNF556 TMEM266 KCNA7 ADGRF1
RP11-111M22.2 TCF23 NEK5 FRRS1L PRDM7 ZNF430 LILRA2 FOXL2NB SEC14L5 ZNF493 FAM221A LRRC74B RO60 CDH7 LINS1 GPLD1 TNRC6B KLHL33 SPIB CHRNA7 PLEKHD1 C5AR2 SDK2 SLC24A4 MRPS17P1
ZNF383 HYCC2 SCIN MLANA SLC14A2 ZNF891 ZNF273 PGBD4 CTCFL TSPAN10 C16orf54 ZNF652 PAPOLG SLC27A5 RC3H1 GREB1 RFFL AC156455.2 HERC2P8 KIR3DX1 NRDE2 TOGARAM2 HERC2P5 CYP3A5 ZNF793
WDR31 TMC4 ZNF969P MYCBPAP ZNF835 CYP1A2 MAS1 UPB1 RSKR CA5A SRARP HLA-DQA1 FBXO27 ZC3H12D FZD3 FBXL20 SPN MDM4 EML6 ARIH1 SAR1B SEC14L6 MTPAP MEIOC VENTX
SUZ12P1 AC010287.1 ZBP1 ANKS4B CROCCP3 ETNK1 ZNF674 GIPR RP11-307A17.2 SFXN2 DMAC2L METTL21A SLC30A4 CD226 FBXO48 VWA5B1 RASSF6 RNF157 HCAR1 DUSP19 SLC9A4 PTBP2 PIAS2 LRRC57 IYD
PLA2G4D TRIM13 ZNF385C TRIM73 GPM6B MOGAT3 ZNF566 FAM227B ZNF169 ZNF8 SYCP3 ASB3 ZNF396 C12orf76 RPS6KA5 TTYH1 PTCHD1 NT5DC3 SLC4A5 ZNF70 GRAMD4P3 SH2D3A SVOP ZNF253 TRAPPC2
ZNF527 AP003068.18 C12orf60 PRSS27 TCEANC SPATA1 DUSP28 RP11-10O17.1 ZNF611 DISP2 QTMAN HYKK CA6 INAVA PLA2G2D RGR FCRL2 CATSPER2 TTC33 GPR85 CFAP74 GCNT3 WDR17 CACNA1A ZNF765
RP11-153I24.5 ZNF571 STAG3L3 TTC39B YWHAQP5 ZNF568 SMYD4 SMIM31 ZNF774 ZFP82 ACVR2B FAM153CP CA5B ACSL6 DBP HYPK ABHD18 SEPTIN14 CDC20B INPP5B TMEM236 ZNF844 SLC35E3 ANXA13 CHST12
MGAT4C RP5-1000K24.2 ZNF486 SLC15A1 ETFBKMT TRMT9B ZNF483 SRGAP3 ZNF554 ARK2N LIN28A BCORP1 PCDHA9 NUGGC TFAP4 ANKRD45 ADCY2 GDAP2 SLC36A2 ZNF208 ZNF43 CCR4 RYR3 BBIP1 SFI1
INO80D RFTN2 NFAM1 ESR2 AVIL ZNF546 ZNF667 ZNF85 GPR83 DNAAF1 ATP1B2 PATL2 GABPB2 ZNF121 ZNF836 CAMK1D PCBD2 SLC30A2 CTD-2026D20.3 RP11-1016B18.1 SNX27 TRIM72 DZANK1 BACH2 PLXDC1
MACC1 HOGA1 PCDHB13 GNG4 MTHFD2L RIC3 ZNF490 ACSF3 AKAP5 SCAND2P MARVELD3 LCOR GVQW1 PDE4C ZBTB10 ZNF540 FCAR CARF WFDC1 TLR10 RP11-570L14.1 RP5-1198O20.5 ZNF662 CHDH ARL11
PRAM1 THAP5 EXPH5 AC110926.4 EXOSC6 FUT9 PTAFR ATP1A4 C3orf62 ATXN3 KCNMB1 FAM186A NAPG ZBTB20 RP11-762H8.2 ZNF7 MRPL42 ACSBG1 NUBPL C4orf36 SPIRE2 XPNPEP3 PCDHGA8 ASPA SLC71A3P
